GO term: defense response to Gram-negative bacterium
Species: Dictyostelium discoideum
Database: Gene Ontology annotations
Description: Reactions triggered in response to the presence of a Gram-negative bacterium that act to protect the cell or organism.
Identifier: GO:0050829
Synonyms: defence response to Gram-negative bacteria; defence response to Gram-negative bacterium; defense response to Gram-negative bacteria
Parent terms: is a defense response to bacterium
Aspect: biological process
Evidence codes: IBA biological aspect of ancestor; IDA direct assay; IMP mutant phenotype

Genes annotated directly (20):
- alyL (amy family lysozyme-like protein): acts upstream of or within, IMP PMID:33593980
- cadA (calcium-dependent cell adhesion molecule-1): acts upstream of or within, IMP PMID:31355329
- Dd5P4 (RhoGAP domain-containing protein): acts upstream of or within, IMP PMID:19021631
- DDB_G0270070 (phospholipase D): involved in, IMP PMID:40320828
- DDB_G0271242 (hypothetical protein): acts upstream of or within, IMP PMID:33593980
- DDB_G0272785 (hypothetical protein): acts upstream of or within, IMP PMID:33593980
- DDB_G0279183 (P-type ATPase): acts upstream of or within, IMP PMID:33593980 | involved in, IDA (occurs in phagocytic vesicle) PMID:38017607
- DDB_G0281639 (GTP-binding protein): involved in, IMP PMID:40300029
- DDB_G0292878 (hypothetical protein): acts upstream of or within, IMP PMID:29602783
- drkD (DRK subfamily protein kinase): acts upstream of or within, IMP PMID:31652367
- grlL (G-protein-coupled receptor family 3 protein 11): acts upstream of or within, IMP PMID:28076662
- kil1 (hypothetical protein): acts upstream of or within, IMP PMID:33593980
- modA (alpha-glucosidase II): acts upstream of or within, IMP PMID:39377588
- noxA (flavocytochrome b large subunit): acts upstream of or within, IMP PMID:33593980
- pip5k3 (1-phosphatidylinositol-3-phosphate 5-kinase): acts upstream of or within, IMP PMID:30730983
- racH (Rho GTPase): acts upstream of or within, IMP PMID:21655438
- sapA (saposin A): acts upstream of or within, IMP PMID:33593980 | involved in, IBA
- sapA1 (saposin A): acts upstream of or within, IMP PMID:29662839 | involved in, IBA
- sdhA (complex II, flavoprotein subunit): acts upstream of or within, IMP PMID:35563430
- vps13F (vacuolar protein sorting-associated protein 13 family protein): acts upstream of or within, IMP PMID:28076662

Genes annotated directly: involved in, IBA (10):
DDB_G0274967, DDB_G0279713, DDB_G0284339, DDB_G0292508, DDB_G0282153, DDB_G0268890, DDB_G0291113, DDB_G0270248, DDB_G0286651, DDB_G0279705
